Transcription factor: ZNF547 (zinc finger protein 547)
Species: Homo sapiens
Database: ChEA3 tissue library, heart
Content: genes co-expressed with the factor in samples of this tissue

Co-expressed genes (300):
CHUK, NAP1L5, SMIM11B, ANKRD34A, ST20-MTHFS, PMS2P1, RFESD, SLU7, PMS2P2, PMS2P7, UST, AC104389.1, AC004386.4, SDR42E2, RP11-154D6.2, RP11-618P17.4, GDF9, RP11-540D14.8, KLHL35, PXT1, CDNF, ZBED8, METTL14, CCDC134, ETV2,
C12orf57, NEK8, RPL7P9, UBTFL11, HSD17B7P2, RPL7AP64, EIF4A2, CTD-2192J16.24, CTC-454I21.3, H2BC15, RP11-628J14.1, LNP1, SLC9B1, PTPRR, CCT6B, ACTL10, HIGD2B, RBM14-RBM4, PCNX2, CSKMT, C17orf67, CYB5D2, IHO1, GBP1P1, SEMA4A,
CTD-2554C21.1, RP11-578F21.6, AC004980.7, KRT10-AS1, DBP, ABCB5, H2BC6, HMGN1P14, AC003682.17, CCDC142, RNF43, TMEM253, RP11-358L22.2, SLC60A2P1, UBTFL9, TRMT10A, UBAP2, ZSCAN23, IL23A, PPM1N, RP11-114H7.1, CMB9-22P13.1, HNRNPA1P12, ZC2HC1C, IL32,
RP11-701H24.9, CDKL1, CDPF1, AC003002.6, MTHFD2P1, ZNF599, POP4, MISP, U91328.2, SNHG33, LIMS4, SLC16A14, IGKV3D-15, ELL2P1, P2RY13, C10orf62, RAD51AP2, B9D1, CCDC89, FDXACB1, PUS1, RP11-43P5.1, HSD17B7, SEPTIN7P9, RBMX,
AC074367.1, RANBP1, RP4-613B23.5, RHOXF2B, SNHG32, SLC35G6, DNAJB5P1, C9orf43, ZNF487, RP11-460G11.2, CLIC4P1, PMS2P4, EIF1AX, ZNF628, TTLL9, CCDC163, NOP58, LPXN, MRPL55, SLC46A2, WBP1, TNFSF9, PLA2G12AP1, RP11-108F13.2, SMIM17,
AC006033.22, RP11-497H16.8, DNAI7, SPRTN, RP11-354K4.1, P2RY12, MTND5P12, C11orf91, AGTR2, HYAL3, IP6K2, ZNF586, UBTFL3, FBXO47, RPL10P5, RP11-751K21.1, TUBA5P, RP11-478C6.1, CHST5, RP11-403I13.10, ARIH2OS, NAP1L1P2, CHST8, KB-67B5.12, ADRB2,
C2, ZFAND1, DDX39B, CTC-360J11.4, ACTG1P24, GPS2P2, SEPTIN1, CATIP, CCNJP1, GUCY1B2, BIN3, TIMM9P3, PGAM1P3, DKC1, OR52W1, ATRAID, CTD-2544L4.1, HNRNPA1P73, TAF1L, GMCL1P2, COG8, RP11-382B18.3, UBE2MP1, ISCA2P1, SDHCP1,
NXNL1, UBTFL6, ALOX12P1, TBC1D23, CDADC1, MRPL37P1, NUDT13, GAPDHP68, CD3G, RP11-193H5.8, BOLA1, IL5RA, RP11-688H10.1, PSG2, ASS1P2, RP11-480G7.2, HELZ2, RLN1, CCNK, RP11-277P12.6, RP11-302B13.1, DBF4P1, AC003973.1, RPL24P7, MINDY4,
GPR85, H2BP2, CH17-270A2.2, SUPT20HL2, RP11-792A8.1, ACTRT3, SHF, MAGED4, ZNF890P, HSPA13, H2BC8, ZNF324B, CT476828.20, RPL21P8, GPR21, CCNB3, SCUBE2, HTATSF1P1, FCRLB, AC104389.2, RP11-293B7.1, TMEM185AP1, DNAJC17, CTD-2102P23.1, RP11-181D18.4,
RP11-449L13.2, EAPP, AD000671.6, MRPS28, MED31, UBQLN3, RPS7P4, TIGD6, RP11-54D18.2, CTC-487M23.8, PABIR3, CTD-2006C1.13, EMX2, NDUFA2, BLTP3A, CXorf65, PTGES3L-AARSD1, SPATA1, TRO, RP5-1049N15.2, SETP5, TOR2A, ZNRD2, XRCC6P2, TPM3P7,
ATF4P4, HES1, RP11-572F4.1, AL590762.11, BTN2A3P, TASL, RAB4B-EGLN2, ERICH6B, MS4A3, ABCG5, SLC23A1, CCDC127, CCAR1, SCRT1, QRICH1, NTN5, RP11-201K10.3, H4C9, HOXD1, H3C10, LEKR1, ABCF3, TTC33, H2BC27P, MS4A10,
VSIG8, CTC-325H20.7, SAP30, RPS4XP6, DNAJB12, CTD-2006C1.10, CCDC90B, EPB42, MTCO3P11, C19orf81, CFHR2, CYP3A7-CYP3A51P, NECAP1, TTC39C, CNR2, COQ10B, TP53TG5, TMEM179B, H4C16, RDH11, TENT4A, GAPDHP69, TNFSF13B, NCF1B, C2orf76
